# TOREMIFENE

Organism: Homo sapiens
Source: Harmonizome dataset DGIdb Drug Targets 2026
Set type: drug
Association: protein-drug associations by data aggregation and curation
Measurement: association by data aggregation

Genes (8):
- CD80 (CD80 molecule)
- CYP1B1 (cytochrome P450 family 1 subfamily B member 1)
- TGFB1 (transforming growth factor beta 1)
- PGR (progesterone receptor)
- ESR2 (estrogen receptor 2)
- ESR1 (estrogen receptor 1)
- CYP2D6 (cytochrome P450 family 2 subfamily D member 6 (gene/pseudogene))
- CYP3A4 (cytochrome P450 family 3 subfamily A member 4)

Link: https://dgidb.org/results?searchType=drug&searchTerms=TOREMIFENE
